PFOCR Pathways 2023
Organism: Homo sapiens
Source: Enrichr
Each entry lists genes read from a pathway figure of a published paper.

PMC7989705 F3: GPX4, APAF1, SLC6A14, SLC3A2, SLC31A1, SLC7A11, PTGR2, SLC39A4
PMC4859668 F3: BCL9, MMP7, APC, CCND1, LRP6, AXIN2, LRP5
PMC7399071 F2: PCNA, RAD51, EXO1, LIG1, XRCC1, RAD23B, MMUT, XPC
PMC7324671 F7: IL21, STAT1, BCL6, STAT3, IL21R, PAX5
PMC7961658 F7: MYD88, STAT3, IL6R, HMGB1, SOX9, TLR4
PMC8004096 F1: TGFB1, SMAD3, SMAD2, SMAD5, SMAD4, SMAD1
PMC7730978 F1: BAX, PTEN, TSC2, MTOR, PIN1, PML, MDM2
PMC7998903 F5: EGR1, RAP1GAP2, ADRA1D, DRD2, MTOR
PMC7379200 F3: AR, ZEB1, POU2F1, STAR, PTEN, EPS15, RNF4, GLI3
PMC7481292 F5: AHCY, CBS, BHMT, MAT2A, SARDH, GNMT
PMC3520003 F1: RHOA, TG, LPL, RAC1, CDC42
PMC7163451 F8: TF, GPX4, TRF, SLC3A2, SLC40A1, SLC7A11, STEAP3
PMC7288008 F3: CXCL10, CXCL8, CD4, IRF4, CXCL2, CXCL1, GATA3, CXCL3
PMC6387651 F6: EGF, CD47, ADAMTS13, CD36, HBEGF, EGFR
PMC7503925 F6: ATRN, A, MC1R, MB, MGRN1, ASIP, MITF
PMC7481416 F3: SRC, EGF, APC, CDH1, MAK, TCF4
PMC8034539 F1: ATF2, AR, IRF4, UCP1, TFAM, NRF1
PMC7198830 F1: SRC, ERBB4, BAD, ERBB2, MTOR
PMC7845572 F2: LDHA, MYC, PTEN, HIF1A, MTOR, HK2
PMC5423041 F1: SOCS3, STAT3, FAS, IL6R, TLR4
PMC7408912 F5: RAD51, RAD52, ATM, BRCA2, PALB2
PMC6830763 F1: CD86, CD40, CD4, IFNG, CD80, CD28, UNG
PMC7464279 F7: SMO, SUFU, GLI2, VGLL3, GLI1, GLI3
PMC6923785 F1: AR, CDK6, CDK4, PTEN, MTOR, EGFR
PMC6909602 F6: SRC, CXCL12, CXCR4, NFKB1, TLR4
PMC7190874 F10: HSP90AA1, UBC, HSPA1A, FMO3, ESR1, HSPA1B
PMC7001864 F3: CXCL10, BATF3, DKK1, IDO1, FOXP3
PMC3213224 F3: CXCL10, IRF1, CXCL9, STAT1, CXCR3, CCL5, CCR5
PMC7560826 F1: OAT, PYCR3, PYCR1, PYCR2, PRODH
PMC7990793 F2: EBI3, STAT4, IL12RB2, TYK2, JAK1
PMC6925091 F5: ZBP1, RIPK3, MLKL, RIPK1, MTOR
PMC7470069 F5: AR, KEAP1, PLP2, BCL2, PTEN
PMC7429716 F1: WEE1, CDK2, CDC25A, CDK1, HK1, ATR, CDC25C
PMC3691323 F6: APC, INCENP, CDK1, AKAP8, TOP1
PMC6167486 F1: CXCL10, CXCL11, CXCL9, APC, CXCR3
PMC7957700 F1: CD86, ZAP70, LCK, CD80, CD28, CD37
PMC7653026 F3: TLR1, MYD88, TRAF6, TLR6, TLR5, TLR4
PMC7263595 F1: COQ5, COQ4, COQ3, COQ2, COQ9, COQ7, COQ6
PMC7100557 F2: MAVS, STAT2, IRF3, IRF9, TLR8, TLR7, TLR3
PMC7156217 F9: CD40, TBK1, TRAF6, TRAF3, TRAF2, NLK
